Organism: Homo sapiens
Source: Gene Ontology annotations
Aspect: biological process
Evidence codes: IBA biological aspect of ancestor; IDA direct assay; IEA electronic annotation; IMP mutant phenotype; ISS sequence or structural similarity; TAS traceable author statement

Genes annotated directly (10):
- PRMT7 (protein arginine methyltransferase 7): involved in, ISS; IEA
- CTCF (CCCTC-binding factor): involved in, IDA PMID:17827499
- CTCFL (CCCTC-binding factor like): involved in, ISS; IEA
- ZDBF2 (zinc finger DBF-type containing 2): involved in, IBA
- MECP2 (methyl-CpG binding protein 2): acts upstream of or within, IMP PMID:15608638
- IGF2 (insulin like growth factor 2): involved in, TAS PMID:8968759
- GABRB3 (gamma-aminobutyric acid type A receptor subunit beta3): involved in, IEA
- DIRAS3 (DIRAS family GTPase 3): involved in, TAS PMID:9874798
- KDM1B (lysine demethylase 1B): involved in, ISS PMID:19727073
- DNMT3L (DNA methyltransferase 3 like): involved in, ISS; IEA

Further genes annotated to more specific terms (1):
- ZFP57 (ZFP57 zinc finger protein)

GO term: genomic imprinting
The establishment of epigenetic modifications (imprints) during gametogenesis, and propagation of these imprints during the organism's life. Genomic imprinting leads to an asymmetry between the maternal and paternal alleles and differential expression of the corresponding alleles. This can happen through heterochromatin formation or differential chromatin loop formation.
Identifier: GO:0071514
Synonyms: DNA imprinting; establishment of genomic imprinting; genetic imprinting
Parent terms: is a epigenetic programming of gene expression; part of germ cell development
Child terms with annotated genes: autosome genomic imprinting (1)
